Organism: Mus musculus
Source: miEAA, miRTarBase mature

microRNAs (6):
- mmu-miR-1195
- mmu-miR-3089-5p
- mmu-miR-376c-3p
- mmu-miR-5135
- mmu-miR-758-3p
- mmu-miR-804

microRNA set: Ctps2
